GO term: DNA endoreduplication
Species: Gallus gallus
Database: Gene Ontology annotations
Description: Regulated re-replication of DNA within a single cell cycle, resulting in an increased cell ploidy. An example of this process occurs in the synthesis of Drosophila salivary gland cell polytene chromosomes.
Identifier: GO:0042023
Synonyms: DNA endoreplication; DNA re-duplication
Parent terms: is a cell cycle DNA replication
Aspect: biological process
Evidence codes: IEA electronic annotation

Genes annotated directly (1):
- ZPR1 (ZPR1 zinc finger): involved in, IEA
